microRNA set: Ocln
Species: Mus musculus
Database: miEAA, miRTarBase mature

microRNAs (7):
- mmu-miR-10a-5p
- mmu-miR-10b-5p
- mmu-miR-139-5p
- mmu-miR-324-3p
- mmu-miR-339-5p
- mmu-miR-5135
- mmu-miR-706
